GDP-mannose 4,6-dehydratase activity
Pseudomonas aeruginosa PAO1, Gene Ontology annotations

Catalysis of the reaction: GDP-alpha-D-mannose = GDP-4-dehydro-6-deoxy-alpha-D-mannose + H2O.

Identifier: GO:0008446
Parent terms: is a hydro-lyase activity
Aspect: molecular function
Evidence codes: EXP inferred from experiment; IBA biological aspect of ancestor; IEA electronic annotation

Genes annotated directly (1):
- gmd (GDP-mannose 4,6-dehydratase): enables, EXP PMID:9781879; IEA; IBA
